# Agenesis of lateral incisor

Organism: Homo sapiens
Source: Human Phenotype Ontology gene annotations

Genes with this phenotype in their diseases (14):
- ARHGAP29 (Rho GTPase activating protein 29): Cleft lip/palate (ORPHA:199306, occasional)
- ARHGEF38 (Rho guanine nucleotide exchange factor 38): Cleft lip/palate (ORPHA:199306, occasional)
- BMP4 (bone morphogenetic protein 4): Cleft lip/palate (ORPHA:199306, occasional)
- CDH1 (cadherin 1): Cleft lip/palate (ORPHA:199306, occasional)
- COBLL1 (cordon-bleu WH2 repeat protein like 1): Cleft lip/palate (ORPHA:199306, occasional)
- DLG1 (discs large MAGUK scaffold protein 1): Cleft lip/palate (ORPHA:199306, occasional)
- DLX4 (distal-less homeobox 4): orofacial cleft 15 (OMIM:616788, 1/2); Cleft lip/palate (ORPHA:199306, occasional)
- EDA (ectodysplasin A): tooth agenesis, selective, X-linked, 1 (OMIM:313500, 5/5)
- IRF6 (interferon regulatory factor 6): Cleft lip/palate (ORPHA:199306, occasional)
- MSX1 (msh homeobox 1): Cleft lip/palate (ORPHA:199306, occasional)
- NECTIN1 (nectin cell adhesion molecule 1): Cleft lip/palate (ORPHA:199306, occasional)
- PDGFRA (platelet derived growth factor receptor alpha): Cleft lip/palate (ORPHA:199306, occasional)
- RIC1 (RIC1 partner of RAB6A GEF complex): Cleft lip/palate (ORPHA:199306, occasional)
- TP63 (tumor protein p63): Cleft lip/palate (ORPHA:199306, occasional)

Further genes annotated to more specific terms (15):
B3GLCT, BCOR, BLM, EDARADD, EIF4A3, ERCC3, FGFR1, GREM2, LRP6, NAA10, PAX9, SUMO1, TGFA, WNT10A, WNT10B

Identifier: HP:0200153
Synonyms: Failure of development of lateral incisor
Parent terms: is a Agenesis of incisor
Child terms with annotated genes: Agenesis of maxillary lateral incisor (18); Agenesis of mandibular lateral incisor (1)
